# PL18

Organism: Homo sapiens
Source: Harmonizome dataset COSMIC Cell Line Gene Mutation Profiles
Set type: cell line
Association: gene-cell line associations by mutation of gene in cell line
Measurement: gene mutation by data aggregation

cell line derived from -666 (Catalogue of Somatic Mutations In Cancer)

Genes (556):
A4GNT, ABCB4, ABCC4, ABCC8, ABI3BP, ACE, ACTG2, ADAD1, ADAD2, ADAM18, ADAMTS20, ADCY4, ADCY7, ADGRA3, ADGRV1, ADH7, AEBP1, AHDC1, AHNAK2, AKAP9, ALAS2, ALDOA, ANKFY1, ANKH, ANKMY1,
ANKRD11, ANKRD20A4P, ANKRD26, ANO3, AP3S1, APBB3, APOB, APOBR, AQP7, AR, ARFGAP2, ARHGAP40, ARHGAP44, ARHGEF40, ARID3A, ASL, ASTN2, ATAD2, ATF6, ATP11A, ATP2A2, ATP8A1, ATP8A2, ATP8B2, ATPSCKMT,
ATR, ATXN3, AXDND1, BBC3, BLK, BMP6, BRAP, BRD10, C1S, CAMTA2, CAPN1, CAPN3, CAPN5, CATSPERB, CAVIN1, CCAR1, CCDC88A, CCDC9, CCL23, CCNH, CCNT1, CDH26, CDK19, CDKN2A, CDKN2AIP,
CEP170, CER1, CFAP100, CFTR, CHL1, CHST12, CLDN10, CLSPN, CNDP1, CNKSR3, CNP, CNTNAP2, COBLL1, COL1A2, COL4A3, COL4A4, COPA, COX10, COX8C, CPN1, CPT1B, CRMA, CSH2, CSMD1, CTBP1,
CTBP2, CTNNB1, CYP27A1, DAND5, DBH, DCT, DDX49, DENND2D, DENND4A, DEPDC5, DGCR6L, DHX35, DIAPH2, DLG2, DMBX1, DNAH1, DNAH10, DNAH11, DNAH14, DNAH17, DNMBP, DOCK11, DOCK3, DOCK5, DOP1B,
DPP6, DPT, DRC10, DSP, DUSP29, E2F2, EBF3, EEIG1, EFCAB5, EIF2AK2, EIF2AK3, EIF3A, EIF3G, EIF4G3, ELOVL7, ENTHD1, EOGT, EPG5, EPHA8, EPHB3, EPHX1, EPOR, ERCC5, ERV3-1, ESYT1,
EVI5L, EXO1, EXOC6, F10, F5, FAM149A, FAM43B, FAM47A, FAM86B1, FANCM, FAS, FASN, FAT1, FAT3, FAT4, FEZF1, FFAR3, FGF2, FGFR2, FHAD1, FKBP7, FLG, FLG2, FLNC, FMOD,
FN1, FOXI2, FRAS1, FREM2, FRMPD4, FRY, FSTL5, FTH1P19, FXYD3, GAA, GAL, GANC, GAS6, GC, GFRA2, GGCX, GGNBP2, GGT1, GGT6, GNGT2, GNRHR2, GOLGA8IP, GON4L, GPC4, GPR149,
GPR162, GPRC6A, GPRIN3, GRM3, GSAP, GSE1, GTF2E1, GUCY2D, GZMM, H2BC12, HDAC6, HDLBP, HERC1, HK3, HMGXB4, HNRNPAB, HNRNPR, HRNR, HS6ST1, HSPA8, HSPA9, HSPG2, HYDIN, IFT57, IFT70B,
IGSF1, IGSF10, IL12A, IMPG1, INTS1, IRS4, ITGAM, ITGAV, ITPRID1, ITSN2, KANK1, KATNB1, KCNA4, KCNC3, KCNJ16, KCNMB3, KIAA0232, KIF15, KIFAP3, KLF3, KLF8, KLHL12, KLHL36, KLK11, KRT40,
KRTAP10-7, KRTAP11-1, KRTAP13-4, KRTAP9-4, LAMB3, LAMC1, LARP7, LDB2, LMF1, LMO4, LMTK1, LOXL2, LRBA, LRP1, LRRC56, LRRTM4, LTA, LZTS2, MAN2B1, MAST4, MB21D2, MCM6, MED12, MFSD2B, MGLL,
MPDZ, MRM3, MROH2A, MSC, MTFP1, MTPAP, MUC12, MUC16, MUC3A, MUC3B, MUC4, MXD1, MYBPC3, MYCBP2, MYLIP, MYO10, MYO18B, MYO9B, MYOM1, MYRIP, NAA50, NALCN, NBPF14, NELL1, NEXMIF,
NIPBL, NIT2, NLRP4, NMU, NOS3, NPC1, NPHP4, NR6A1, NRDC, NSD3, NT5DC3, NTN4, NTPCR, NTRK2, NUP160, OAS2, OCEL1, ODAM, OGDHL, OGFR, OR10P1, OR13A1, OR13H1, OR1D2, OR2B2,
OR2T5, OR4C16, OR4E2, OR51H1, OR5AK2, OR6B3, ORC2, ORM2, OSBPL10, OTOA, OTOF, OTOGL, OTP, OXT, PAAF1, PBX2, PC, PCBP3, PCDH15, PCDHB2, PCDHGA1, PCNX2, PDCL3, PDE7A, PDILT,
PECR, PEG3, PEX14, PGAP1, PGAP2, PGLYRP1, PI4K2B, PIEZO1, PILRB, PKD1L1, PKD1L2, PKD1L3, PKP2, PLA2G15, PLA2G4C, PLAU, PLCH1, PLEKHA6, PLEKHF1, PLXNA1, PMCH, PMFBP1, PMS2, POLR1A, POLRMT,
POTED, PPFIA1, PPP2R5C, PRAMEF11, PRAMEF12, PRB2, PRDM10, PRDM4, PRKD2, PRPF39, PRPF8, PRRC2C, PSD, PTBP2, PTK7, PTPN23, PTPN3, PTPRU, PTPRZ1, RAB3B, RABGAP1, RADIL, RAET1E, RAMP3, RANBP6,
RAP1GAP, RAPGEF1, RAPGEF3, RASSF5, RB1, RELCH, RGS22, RHBDL1, RIN1, RIPK4, RLIM, RNF17, RNF216, RPL14, RPL3, RPS3A, RRP9, RSU1, RTTN, RUSC1, SBNO2, SCRN1, SCRN3, SCTR, SCUBE2,
SEC23B, SELENBP1, SEMA5A, SEMA7A, SEZ6L, SFSWAP, SHLD2, SHOX2, SHROOM3, SIRAL2, SLC10A2, SLC12A1, SLC12A4, SLC12A8, SLC12A9, SLC13A2, SLC25A23, SLC30A6, SLC35E4, SLC35F4, SLC38A1, SLCO1B3, SLITRK3, SMAD9, SMC5,
SMOC1, SNPH, SOCS5, SORBS2, SORL1, SPATS2, SPEN, SPI1, SPTAN1, SPTBN5, SRRM2, ST3GAL3, ST6GAL1, ST8SIA3, STAB1, STEAP1B, STMN4, SVEP1, SVIL, SYNE1, SYNE2, SYNM, SYT15, TAS2R7, TAX1BP1,
TBC1D17, TBC1D2, TBCC, TBX18, TC2N, TCAF1, TENM1, TGFBI, THSD7A, TLR1, TM9SF4, TMC6, TMEM196, TMEM91, TMPRSS9, TNIP3, TNR, TOP2A, TP53, TPGS2, TPSB2, TRAF2, TRAPPC12, TRIM25, TRIM50,
TRIM65, TRIM68, TRIOBP, TRPA1, TRPC4, TRPM2, TRPM3, TSEN54, TSNAXIP1, TTK, TTLL4, TXLNB, TYMP, UBAP2, UBE2D4, UBE2T, UBN1, UBXN6, UMODL1, UNC5D, UPF1, UQCRC2, URB1, USP38, USP53,
VPS11, VPS13C, VPS39, VWA1, VWA3A, WDFY4, WDR1, WDR43, WDR59, WDR90, WNK2, WNK4, WWC3, XYLT1, YEATS2, YIPF7, ZBTB41, ZIM2, ZNF19, ZNF20, ZNF207, ZNF239, ZNF254, ZNF280B, ZNF285,
ZNF479, ZNF630, ZNF689, ZNF737, ZSCAN20, ZSWIM5
